ruvbl2
Homo sapiens, Harmonizome dataset GeneRIF Biological Term Annotations

RuvB-like AAA ATPase 2. This gene encodes the second human homologue of the bacterial RuvB gene. Bacterial RuvB protein is a DNA helicase essential for homologous recombination and DNA double-strand break repair. Functional analysis showed that this gene product has both ATPase and DNA helicase activities. This gene is physically linked to the CGB/LHB gene cluster on chromosome 19q13.3, and is very close (55 nt) to the LHB gene, in the opposite orientation. [provided by RefSeq, Jul 2008] (NCBI Entrez Gene Database, 10856)

Set type: biological term
Association: gene-biological term associations from literature-supported statements describing functions of genes
Measurement: association by literature curation

Genes (7):
CDKN2A, ETS2, MLLT3, RUVBL1, RUVBL2, TERT, YY1
